# Golph3

Organism: Mus musculus
Source: miEAA, NPInter mature

microRNAs (23):
mmu-miR-10a-3p, mmu-miR-1191a, mmu-miR-140-3p, mmu-miR-141-3p, mmu-miR-142a-3p, mmu-miR-146a-5p, mmu-miR-146b-3p, mmu-miR-154-3p, mmu-miR-200a-3p, mmu-miR-22-3p, mmu-miR-28a-3p, mmu-miR-298-5p, mmu-miR-29a-3p, mmu-miR-300-3p, mmu-miR-327, mmu-miR-382-3p, mmu-miR-431-3p, mmu-miR-546, mmu-miR-669c-5p, mmu-miR-669e-5p, mmu-miR-708-3p, mmu-miR-717, mmu-miR-873a-5p
